# central nervous system formation

Organism: Mus musculus
Source: Gene Ontology annotations
Aspect: biological process
Evidence codes: IEA electronic annotation; IMP mutant phenotype; ISO sequence orthology

The process that gives rise to the central nervous system. This process pertains to the initial formation of a structure from unspecified parts. The central nervous system is the core nervous system that serves an integrating and coordinating function. In vertebrates it consists of the brain, spinal cord and spinal nerves. In those invertebrates with a central nervous system it typically consists of a brain, cerebral ganglia and a nerve cord.

Genes annotated directly (2):
- Tigd5 (tigger transposable element derived 5): involved in, IEA
- Sptbn1 (spectrin beta, non-erythrocytic 1): involved in, IMP PMID:34211179; IEA; ISO

Identifier: GO:0021556
Parent terms: is a anatomical structure formation involved in morphogenesis; part of central nervous system morphogenesis
